# carnitine metabolic process, CoA-linked (GO:0019254)

Organism: Homo sapiens
Source: miEAA, GO Annotations indirect mature

microRNAs (46):
hsa-miR-98-5p, hsa-miR-6785-5p, hsa-miR-6799-5p, hsa-miR-34b-3p, hsa-miR-642a-5p, hsa-miR-30b-3p, hsa-miR-1228-3p, hsa-miR-887-5p, hsa-miR-541-3p, hsa-miR-6788-5p, hsa-miR-3689a-3p, hsa-miR-6089, hsa-miR-6780a-5p, hsa-miR-4659b-3p, hsa-miR-7110-3p, hsa-miR-383-3p, hsa-miR-26b-5p, hsa-miR-155-5p, hsa-miR-4279, hsa-miR-4659a-3p, hsa-miR-30c-2-3p, hsa-miR-7111-3p, hsa-miR-3689b-3p, hsa-miR-3689c, hsa-miR-450a-1-3p,
hsa-miR-124-3p, hsa-miR-30c-1-3p, hsa-miR-6769b-3p, hsa-miR-6883-5p, hsa-miR-6892-3p, hsa-miR-4723-3p, hsa-miR-654-5p, hsa-miR-7106-5p, hsa-miR-3913-5p, hsa-miR-6513-5p, hsa-miR-6875-3p, hsa-miR-3122, hsa-miR-6779-5p, hsa-miR-3183, hsa-miR-128-3p, hsa-miR-6845-3p, hsa-miR-1273h-5p, hsa-miR-4728-5p, hsa-miR-2276-5p, hsa-miR-6134, hsa-miR-149-3p
